# METTL2B

Organism: Homo sapiens
Source: miEAA, NPInter mature

microRNAs (2):
hsa-miR-4262, hsa-miR-181b-3p
